GPATCH11 (Homo sapiens): relations recorded in curated interaction databases

GPATCH11 interacts with ADGRB3 (IntAct/BioGRID) [PMID 25416956]; CALML3 (BioGRID) [PMID 33961781]; DEK (IntAct/BioGRID) [PMID 32296183]; DNAJC8 (BioGRID) [PMID 33961781, 35271311]; E2F1 (IntAct) [PMID 34591642]; EWSR1 (BioGRID) [PMID 24999758]; EZH2 (BioGRID) [PMID 27634302]; FGFR3 (IntAct) [PMID 34591642]; H1-6 (IntAct/BioGRID) [PMID 28514442]; H3-3A (BioGRID) [PMID 36089195]; H3-3B (BioGRID) [PMID 36089195]; JUN (IntAct) [PMID 25609649]; KDM4D (IntAct/BioGRID) [PMID 24981860]; KPNA1 (BioGRID) [PMID 33961781]; LIN28A (BioGRID) [PMID 33961781]; LMNA (BioGRID) [PMID 34079125]; NEK4 (IntAct/BioGRID) [PMID 25798074]; NR3C1 (BioGRID) [PMID 31182584]; PHF5A (BioGRID) [PMID 33961781]; PICK1 (IntAct/BioGRID) [PMID 32296183]; PRNP (BioGRID) [PMID 36543142]; RAF1 (BioGRID) [PMID 36244648]; RBM17 (IntAct/BioGRID) [PMID 28514442, 33961781, 35271311]; RBM39 (BioGRID) [PMID 35271311]; RPLP2 (IntAct/BioGRID) [PMID 30021884].
GPATCH11 interacts with RPS16 (BioGRID) [PMID 33961781]; RPS19 (BioGRID) [PMID 33961781]; RPS8 (IntAct/BioGRID) [PMID 26186194, 28514442]; SDCBP (IntAct/BioGRID) [PMID 25416956, 32296183]; SF3A1 (BioGRID) [PMID 35271311]; SF3A2 (BioGRID) [PMID 35271311]; SF3A3 (BioGRID) [PMID 35271311]; SF3B1 (BioGRID) [PMID 35271311]; SF3B2 (BioGRID) [PMID 35271311]; SF3B3 (BioGRID) [PMID 35271311]; SF3B5 (BioGRID) [PMID 35271311]; SF3B6 (BioGRID) [PMID 35271311]; SFSWAP (BioGRID) [PMID 33961781]; SHMT2 (BioGRID) [PMID 22658674]; SMNDC1 (BioGRID) [PMID 33961781]; SNRPA1 (IntAct/BioGRID) [PMID 26186194, 28514442, 33961781]; SNRPB (BioGRID) [PMID 33961781, 35271311]; SNRPB2 (BioGRID) [PMID 33961781, 35271311]; SNRPD2 (BioGRID) [PMID 35271311]; SNRPE (IntAct/BioGRID) [PMID 28514442, 33961781]; SNRPF (IntAct/BioGRID) [PMID 28514442, 33961781, 35271311]; SNRPG (BioGRID) [PMID 28514442, 33961781]; SNRPGP15 (IntAct) [PMID 28514442]; SNRPN (IntAct/BioGRID) [PMID 28514442, 33961781]; TRIR (BioGRID) [PMID 35271311].
GPATCH11 interacts with U2AF2 (IntAct/BioGRID) [PMID 28514442, 33961781]; U2SURP (BioGRID) [PMID 35271311]; UFL1 (BioGRID) [PMID 32807901]; XRCC6 (BioGRID) [PMID 30585729]; ZNF474 (IntAct/BioGRID) [PMID 32296183]; ZRSR2 (IntAct/BioGRID) [PMID 26186194, 28514442, 33961781].